# DBX2 (developing brain homeobox 2)

Organism: Homo sapiens
Source: ChEA3, ARCHS4 co-expression library
Content: the 300 genes whose expression follows the factor's most closely across public RNA-seq samples

Co-expressed genes (300):
VN1R3, HSFY5P, CST3, TMEM229A, S100B, KCNE5, SLC6A11, BBOX1, GPR37L1, ELOA2, MT3, DTNA, AQP4, SLC1A3, ATP13A5, IGHVIII-2-1, BBS2, CLU, PON2, LUZP2, PCDH15, RANBP3L, BAALC, MEGF11, GATM,
DBI, RPL31P54, TSC22D4, BCAN, TRIM47, GDF1, PTPRZ1, UBTFL8, RAMP1, HTRA1, SPARCL1, FAM181A, SCD5, RPS27P22, GPM6B, FAM181B, NOS2P4, PLA2G5, GPRC5B, LRIG1, ATP1B2, PCDHGC3, MLC1, GNL2P1, CBR1,
PLPP3, GABRB1, TPST1, PHYHIPL, OR52J3, SRI, KCNJ10, ANKFN1, NDP, DSCAM, DDX55P1, RAB31, BCL6, RFX4, MAPK4, ZNF727, FGFR3P1, SMOX, FIBIN, PCIF1, AGT, PDZD2, CSPG5, PMP2, SLCO1C1,
PDE7B, RHBDD2, SCRG1, ITGB8, ATP13A4, NTN3, NLGN3, ARHGEF26, AKR7A2, SHISA7, ELOVL2, TSPAN3, SULT1C4, C1QTNF5, METRN, FOS, PDSS2, IGSF11, STK32A, AHCYL1, LRRTM2, HOPX, ALDH1L1, OLFM2, SLC25A18,
DNAJB13, SLC6A9, ZFYVE21, SYT11, EPN2, ATP1A2, SEMA6D, NDRG2, PSD2, LRRC4C, HEY1, TRIM9, CHL1, OFCC1, ADGRG1, TRAPPC2P2, SPRY2, PSRC1, ABAT, COLGALT2, RGMA, FXYD6, ACOT6, BRINP3, BCHE,
EGFR, NPAS3, FEZ1, TEX15, MEGF10, MORC1, VN1R31P, RPS15AP3, PGBD4P3, SPRED2, SNX18P4, EPDR1, FMN2, NMNAT3, GRAMD2B, JAM2, PCDHB7, CHI3L1, FCSK, NRCAM, SLC22A17, EMILIN3, OR8D2, DCAF4L1, CTNND2,
CNN3, TCF24, STK31, ARSF, BRD7P4, ADCY8, KATNAL2, OLIG1, BPIFB4, KCNN3, GPR37, CRIP2, GADD45A, ASTN1, ANKRD35, SMOC1, PAMR1, BMP7, PLPP4, DIPK1A, ACSL6, IL17RB, SLITRK3, OR4C7P, LRP1B,
CD9, MAGEB16, CSMD2, NKAIN4, SEZ6L, SCHIP1, USP9YP11, SFXN5, GSTM5, LRP4, GSDME, RCAN1, AIF1L, SLC22A13, DNER, OLIG2, WBP2P1, CA10, GINS3, NCAN, HEPN1, PCDHB6, DCLK2, ENPP7P10, VDAC1P12,
TDRD15, ITGA7, LRRTM3, RAPGEF3, PTN, P2RY1, SNX18P9, SRPX, ZNF462, FAM3C2P, MAGEB18, SLC39A12, CERS1, TTYH1, GAB1, ENHO, BCO1, SYT17, PLEKHB1, SHISA4, LGI1, ATP6V0E2, GARNL3, SLC18B1, SNX3,
LSAMP, RNF180, MYRIP, PREX2, ARNT2, CCDC50, FAM110B, PLPPR4, DPP6, TMX2-CTNND1, GOLM2, ADORA1, IQCK, B4GAT1, CTNNA2, EPPIN, ACSBG1, DGKG, SEMA5A, PMP22, PLAAT1, RAB9A, SNTA1, GRIK1, GRIA3,
OR4L1, NR2E1, TSPAN7, COX6CP8, FUT9, C1QTNF3, ABHD4, TUSC1, GPC5, DPF3, BTBD17, FAM182B, KCNF1, MMD2, TMEM147, EHD3, SLC24A3, VDAC2P1, KLF12, TRPC6P1, SPOCD1, MCC, DCHS2, FGF1, RGL1,
TSC22D1, TOPAZ1, RFKP1, WASL, PTTG2, NEK6, WASF3, WSCD1, CREB5, CSRP2, IVD, PRAF2, GFAP, PIGF, PIWIL4, CRAT, SLC2AXP1, SLC38A3, RHEB, PSPHP1, RHOJ, LRRN2, NTRK2, ZNF488, FABP7
